negative regulation of TOR signaling
Caenorhabditis elegans, Gene Ontology annotations

Any process that stops, prevents, or reduces the frequency, rate or extent of TOR signaling.

Identifier: GO:0032007
Synonyms: down regulation of TOR signaling pathway; down-regulation of TOR signaling pathway; downregulation of TOR signaling pathway; negative regulation of target of rapamycin signaling pathway; negative regulation of target of rapamycin signalling pathway; negative regulation of TOR signaling pathway
Parent terms: is a regulation of TOR signaling; is a negative regulation of intracellular signal transduction
Regulates: negatively regulates TOR signaling
Child terms with annotated genes: negative regulation of TORC1 signaling (7)
Aspect: biological process
Evidence codes: IEA electronic annotation

Genes annotated directly (1):
- nprl-3 (GATOR complex protein NPRL3): involved in, IEA

Further genes annotated to more specific terms (6):
- aak-1 (5'-AMP-activated protein kinase catalytic subunit alpha-1)
- aak-2 (5'-AMP-activated protein kinase catalytic subunit alpha-2)
- atx-3 (Ataxin-3 homolog)
- F54B3.1 (Protein SZT2)
- nprl-2 (Nitrogen permease regulator 2)
- sesn-1 (Sestrin homolog)
